Structure: midgut dorsal mesentery
Species: Mus musculus
Database: Alliance of Genome Resources curated wild-type expression
Identifier: EMAPA:16722
Parent terms: part of midgut mesentery; part of gut dorsal mesentery
Aspect: anatomical structure

Genes expressed here (3):
- Tbx18 (T-box18): (TS17, RNA in situ) PMID:26411685
- Wt1 (WT1 transcription factor): (TS17, RNA in situ) PMID:7609158
- Isl1 (ISL1 transcription factor, LIM/homeodomain): (TS17, RNA in situ) PMID:26411685
